GBA2 (Homo sapiens): relations recorded in MSigDB transcription factor motif sets

GBA2 has its expression controlled by HNF4A; ITGAL; MYB; NF1; SMAD4; SP1; SREBF1; VDR.